Pathway: Synthesis of epoxy (EET) and dihydroxyeicosatrienoic acids (DHET)
Species: Rattus norvegicus
Database: Reactome, Enrichment Map gene sets
Identifier: R-RNO-2142670.1
Note: members projected from human orthologs

Genes (7):
Cyp1a1, Cyp1a2, Cyp1b1, Cyp2c66, Cyp2j16, Cyp2j3, Ephx2
